GO term: mitochondrial fusion
Species: Danio rerio
Database: Gene Ontology annotations
Description: Merging of two or more mitochondria within a cell to form a single compartment.
Identifier: GO:0008053
Synonyms: mitochondrion fusion
Parent terms: is a mitochondrion organization; is a organelle fusion
Child terms with annotated genes: mitochondrial outer membrane fusion (1); mitochondrial inner membrane fusion (1)
Aspect: biological process
Evidence codes: IBA biological aspect of ancestor; IEA electronic annotation; ISS sequence or structural similarity

Genes annotated directly (9):
- pld6 (phospholipase D family, member 6): involved in, ISS
- mfn1a (mitofusin 1a): involved in, IEA
- usp30 (ubiquitin specific peptidase 30): involved in, ISS
- mfn2 (mitofusin 2): involved in, IEA; IBA
- miga1 (mitoguardin 1): involved in, IEA; ISS; IBA
- mfn1b (mitofusin 1b): involved in, IEA
- miga2 (mitoguardin 2): involved in, IEA; ISS; IBA
- nme3 (NME/NM23 nucleoside diphosphate kinase 3): involved in, ISS
- opa1 (OPA1 mitochondrial dynamin like GTPase): involved in, ISS; IBA
